Kinase: PKM (pyruvate kinase M1/2)
Species: Homo sapiens
Database: KEA3, PhosphoSitePlus 2021 library
Content: substrates from PhosphoSitePlus

Substrates (8):
MYL2 SREBF1 RBBP8 STAT3 SNAP23 AKT1S1 MDM2 BUB3
